Transcription factor: LCORL (ligand dependent nuclear receptor corepressor like)
Species: Homo sapiens
Database: ChEA3 tissue library, circulatory
Content: genes co-expressed with the factor in samples of this tissue

Co-expressed genes (300):
FCHO2, DCP2, PHIP, ARL5B, ICE2, MBTD1, ZMYM2, NPAT, ZC3H11A, NFIB, ATRX, TCF4, ZNF678, EPB41L4A, MTF2, CTDSPL2, ITSN2, FNDC3A, ARL5A, ZNF254, PUS10, MAP3K1, CCP110, NAA16, BPTF,
TRIM33, BKGD, ATAD2B, PCM1, CEP57, BAZ2B, HMBOX1, ELK4, PDS5B, GAB3, PLEKHA1, NFAT5, CENPC, UBXN7, ZNF292, PPP4R3B, SCAF11, AEBP2, PHF20L1, ZFYVE16, DDX17, PELI1, N4BP2, AFF1, RC3H2,
TIA1, ELF2, ZBTB44, XRN1, PPM1D, CCDC88A, CHD1, IRAK4, MAPK8, ZNF708, ZFP14, QKI, TRIP11, RBM26, LRIG2, CREB1, ZNF43, CNTLN, NSD3, USP49, DYRK1A, RPS6KA5, CACUL1, PCMTD1, CNKSR3,
MATR3, TASOR, KRABD5, USF3, WAC, NIPBL, ZNF33B, AAK1, RPS6KA3, SOS2, ZNF8, MGAT4A, RFX3, CNOT6L, ABRAXAS1, GUCY1B1, NCOR1, GMCL1, LRRC37B, YTHDC2, RSF1, TMOD3, ARID2, ZNF75D, ATOSA,
POU2F1, ZNF791, DNAJB14, ZNF644, ZKSCAN1, ERBIN, AGO3, DENND4A, SLF2, SMAD4, EPM2AIP1, MED28, HAPSTR1, TMEM170B, POC1B, HOOK3, CEP126, ANKRD26, USP37, TAOK1, STOM, NUFIP2, ZNF638, RFC1, CRBN,
TRIM13, GPBP1L1, FRYL, ZNF445, PIKFYVE, CHD7, TFPI, ROCK2, MORC3, RAPGEF5, MOB1A, PROX1, PANK3, ELMO1, FNTA, DENND6A, KDM7A, FGFR1OP2, SKIL, PEX26, PTEN, ZNF347, BBX, SP3, STAG2,
CCSER2, LPAR6, PAPOLG, ERCC4, ZNRF2, VPS13C, E2F5, ZNF506, THUMPD1, ZNF100, BRWD1, BRD10, NCBP3, MYO15B, PIAS1, STAU2, DGKH, ATF2, DDX6, ZNF510, ARFGEF1, WASL, NFATC3, KALRN, MED13,
RESF1, TET2, LRRC37BP1, CFAP54, ATE1, KMT2C, EFCAB13, PTPN4, LIMS1, NEMF, DENND4C, ZNF107, HELZ, SGK3, DENND5B, CEP68, ATF7IP, INO80D, APOL4, PUM2, ARID1B, HECA, LRRC57, BRWD3, ZNF260,
AGO4, LCOR, UTY, ZNF431, CRLF3, GAPVD1, PRKD3, ERCC6L2, BNIP2, ROCK1, ZDHHC21, UBN2, CSNK1A1, PRKY, SMAD2, TUT4, FAM135A, DCAF10, RNF38, APPL1, FOXN3, ODF2L, ZBED6, ZNF24, RNF152,
CFLAR, ZNF718, CLK4, PAPOLA, TMEM170A, PHF14, SREK1, ZNF440, CBR4, COX18, OTULIN, STRN, RBM27, ZNF546, KLRD1, CTD-2245F17.3, USP25, SUZ12, ZNF800, CEP350, ZNF280D, TAF8, RIF1, MBD5, SENP6,
TNRC6B, ZBTB25, POLK, C4orf36, ARPP19, ZNF675, ZNF141, ZBTB10, GOLGA4, TTC7B, PHC3, ZNF451, BMPR2, JMJD1C, LYST, CCDC66, PFN1P2, PSMA6P1, BDP1, TTBK2, RBAK, DISC1, DPP8, AC010240.2, SCLT1,
XIAP, LIMD1, WDR26, ZNF486, RICTOR, TOGARAM1, SBF2, ZNF555, ANKRD10, RLF, RPS6KB1, VEZF1, PIK3R3, RHOT1, QTRT2, RALGAPA2, RUNX1T1, MSL2, SNX13, TACC1, KAT2B, ZNF207, LYN, AC092881.1, FOXP1
